Regulator: Klf13 (Kruppel-like transcription factor 13)
Species: Mus musculus
Database: RegNetwork

Targets (2):
Hdac1 Sin3a
